# abdominal sensory neuron

Organism: Drosophila melanogaster
Source: Alliance of Genome Resources curated wild-type expression

Any sensory neuron (FBbt:00005124) that has its soma located in some abdomen (FBbt:00000020).

Genes expressed here (3):
- bbg (big bang): (embryonic stage 17, in situ reporter) PMID:16423565; (embryonic stage 16, in situ reporter) PMID:16423565
- heca (headcase): (prepupal stage P2, immunohistochemistry) PMID:23197702; (prepupal stage P1, immunohistochemistry) PMID:23197702; 4 more
- smid (smallminded): (adult stage, in situ reporter) PMID:8788252

Further genes annotated to more specific terms (50):
- bon (bonus)
- brat (brain tumor)
- bun (bunched)
- CG5359 (uncharacterized protein)
- ChAT (Choline acetyltransferase)
- Cirl (Calcium-independent receptor for alpha-latrotoxin)
- ct (cut)
- dar1 (dendritic arbor reduction 1)
- dimm (dimmed)
- Dnaaf3 (Dynein axonemal assembly factor 3)
- Dnah3 (dynein, axonemal, heavy chain 3)
- Dnai2 (dynein, axonemal, intermediate chain 2)
- elav (embryonic lethal abnormal vision)
- en (engrailed)
- fd3F (forkhead domain 3F)
- futsch (futsch)
- gcm (glial cells missing)
- Gr28a (Gustatory receptor 28a)
- Gr28b (Gustatory receptor 28b)
- Gr33a (Gustatory receptor 33a)
- Gr66a (Gustatory receptor 66a)
- Gr89a (Gustatory receptor 89a)
- iav (inactive)
- IFT46 (Intraflagellar transport 46)
- Ih (I[[h]] channel)
- Ir56a (Ionotropic receptor 56a)
- Ir76b (Ionotropic receptor 76b)
- kn (knot)
- lov (jim lovell)
- nan (nanchung)
- nompC (no mechanoreceptor potential C)
- nub (nubbin)
- Oseg2 (Outer segment 2)
- pdm2 (POU domain protein 2)
- pdm3 (pou domain motif 3)
- Piezo (piezo)
- ppk (pickpocket)
- Rfx (Rfx)
- Rh6 (Rhodopsin 6)
- rho (rhomboid)
- RluA-1 (RluA pseudouridine synthase 1)
- robo1 (roundabout 1)
- Root (Rootletin)
- shep (alan shepard)
- side-VI (sidestep VI)
- SK (small conductance calcium-activated potassium channel)
- tap (target of Poxn)
- Ten-m (Tenascin major)
- Trim9 (Tripartite motif containing 9)
- TrpA1 (Transient receptor potential cation channel A1)

Identifier: FBbt:00100296
Synonyms: sensory neuron of abdomen
Parent terms: is a abdominal neuron; is a sensory neuron
Child terms with annotated genes: larval abdominal lch5 neuron (17); v'es2 neuron (4); abdominal lesA neuron (2); abdominal lesC neuron (1); larval abdominal multidendritic neuron (34); abdominal vch neuron (4); abdominal lch1 neuron (4)
